# outer CP in posterosuperior (dorsal) parietal cortex

Organism: Homo sapiens
Source: Harmonizome dataset Allen Brain Atlas Prenatal Human Brain Tissue Gene Expression Profiles
Set type: tissue
Association: gene-tissue associations by differential expression of gene across tissues
Measurement: gene expression by microarray

High expression (751):
PRKCSH, BCL6, ZBTB34, PTPN2, RALGPS1, RHOQP3, PHC1, TDRD7, AADACL4, SEH1L, GALNT6, BHLHE23, AAR2, TJP3, CATSPER4, ACTN3, GJC1, PRR23A, OR3A2, FASTKD4, LRFN4, CERS4, C9orf40, KCNK2, B3GALT1,
SLC44A5, BPIFA1, GUCY2C, INHBA, PAK2, TSTD2, POLH, NDEL1, ARRB2, RASL10A, DGKI, ANKH, DAZAP2, PRPS2, ABCF1, ACTN2, EFR3B, CCDC149, SIRT7, HEATR1, RPLP0, RBMXL3, RP1L1, MAPK11, FTCDNL1,
SRGAP2, ITPR1, SHISA2, CCDC28B, OTOR, CPLANE2, LINC00907, PAK5, TRIM77, RNF113B, KLHL17, NDST2, CORO1B, RTEL1, COQ4, PLXNA4, MTG2, TRAPPC9, POU3F1, STXBP2, PAK4, SLC11A2, ABCB8, AGAP2-AS1, SGCG,
HPS4, PAOX, POU2AF2, MAN1C1, ANKRD27, SLC29A4, NEO1, PRELID3A, BTNL8, MOCS3, ERICH1, RSKR, IPO13, OSBP2, METTL13, NAPRT, POLR3D, PPIAP26, OVCA2, EIF2B2, LIMCH1, N4BP1, QTRT1, PGLS, AFM,
LARP6, FLJ20518, CREB3, KLF9, NAP1L4, CSNK1A1, C4orf46, RASSF2, B4GALNT2, OGFR, UCK2, JAG2, REX1BD, SH3BP2, GAL3ST3, SREBF2, LOC100129616, PPIEL, SOFU1, ASB6, TSPAN14, SPNS1, LOC402644, L3MBTL3, LOC100132240,
FDFT1, BRPF1, SAT2, NKAIN2, MVD, SOWAHC, TMEM222, SPANXN2, FJX1, INSIG1, LOC400099, ADCK5, HDAC6, MAGEA8, OVOL3, ACVR1C, SLC36A2, LDLRAD4, PCDHGA7, IL26, SRGAP3, LGALS8, MAPKBP1, KLHL10, SPRR2D,
TRIM27, MAPK3, DDX10P2, ZNF282, COL23A1, MAPK8IP2, FLJ38379, MKRN2, CARNS1, LOC100130856, ESS2, NEIL1, ST6GALNAC4, PPEF1, NKAIN1, APBB3, SAV1, VMA12, UBE2G1, TNK2, HTRA4, MOGAT3, MCRIP1, FTCD, SLC25A12,
JMJD7, ART5, IZUMO1R, KPTN, MST1R, PPIA, ATXN7L1, C4orf36, SPEM2, BCAP29, GGT8P, MPZL1, TIGD3, EIF2B4, TRIB3, TMSB4Y, HDAC5, ZNF16, MN1, LEFTY1, DNM1, LOC100289143, JMJD1C-AS1, LOC131055, RAB29,
KCNK7, NECTIN3, RBM38, ANKRD13D, PYHIN1, MYO15A, KLK12, FUNDC2, GRAMD1A, PAX1, TMEM259, INTS11, TRAF4, CUTALP, FAM174C, OR2M3, KATNIP, LOC392352, POU5F1, AP1AR, MYC, SLC35A2, CHRNB4, MAGEA9, NME1,
C11orf68, TCEA2, CDK9, CDC42SE1, BANF1, KCNH2, SYNE1, CCDC71L, OSBPL5, AICDA, NDUFB11, ALKBH4, NCLN, KRTAP4-4, DACT1, PRB3, DHX37, CXXC1, HSD17B7, KIAA0513, PPP6R2, RRP9, NCBP2AS2, HIVEP2, FERMT2,
ZAR1L, ARFGEF2, CCBE1, LINC00265, P2RX1, TAFAZZIN, CSRP2, NOC2L, FLJ40712, GAPDHS, FKBP1A, PYM1, F2RL1, IGHG4, USP7, SEMA7A, PCDHB4, ZNF497, KCNH5, PIN4P1, ARCN1, RHOB, MYLK3, HDHD5, MON1A,
HOXD12, LMBR1L, LOC643997, VTA1, SAC3D1, ACAP3, DOK5, THG1L, ARRB1, ULBP1, LGALS8-AS1, SNAPC2, MMACHC, GEMIN7, KRTAP10-8, ARL15, SNX25, PNKP, HOXA9, GNAI1, ANKRD39, TSPO, RBMXL2, FHIP1B, RAB11B,
LCE3B, NEU1, C22orf31, ATF4, LOC100130357, GNB1L, TWF2, MC1R, JMJD7-PLA2G4B, DMAC1, APBA1, FAM114A2, SEMA3F, INHBE, DCTPP1, SSX2IP, DOK3, LSS, AACS, MRM3, SMYD5, NBPF7P, GOLGA3, SCFD2, IFFO1,
HTRA2, MYOD1, OR4K2, MED25, ATP1A1, KLF10, POMP, DYNLRB1, LSM11, SEMA4B, DGCR5, NAGPA, DPYSL2, NANOGP1, CAMKV, PCDHB6, LILRA4, POLE4, C1QBP, CIAO3, C6orf47, TAF1C, URGCP, EMID1, ING2,
LOC339352, MED21, AMDHD2, TIMM44, RPL7L1, TACC2, PSD4, ELL2, TERT, ETV5, HGSNAT, TDO2, TLE3, RNPEPL1, FBXO46, HEXD, LPL, FABP7, AFF2, ST3GAL1, SNHG15, UGT2B10, FAM221B, OR5K1, SEC31A,
SETMAR, SMPDL3A, TBCCD1, GNAZ, PON1, RLN3, OTOA, MYCN, CTC1, AP1B1, RABEP2, RNF5, PRKCZ, GADD45GIP1, CSN1S1, RAP2B, PLAGL1, NADK, CSF2RB, OR8D2, POU6F1, BAIAP2-DT, MYH8, MRTO4, KCNK9,
TUBB2B, MANEAL, RNF222, DYRK2, SEC14L1, SLX9, ARHGEF15, ZFAND2B, CPOX, CHPF2, MRPL37, CSK, SEMA6C, BRMS1, DCTN2, PRECSIT, SLC6A19, CYP2F1, ZAR1, PWP1, VPS16, TRIM3, SLX9P1, GFRA4, PIP4P1,
PRDM12, OTUB1, OTULINL, SULT1A3, VLDLR, PRR27, C1orf159, LOC202181, KBTBD13, CYSLTR2, MZF1, MRTFA, ARRDC1, VARS1, KIF16B, TYRO3, TET2, GET3, GET4, RAMP3, ARFGAP1, XPO5, TNRC18, NBPF4, COMMD5,
PTGES2, TSHB, GTPBP3, ATAD3A, CXCL17, PRSS36, LINC01530, CASP16P, H1-6, LPAR2, HOXC6, LOC148413, KDM5C, SLC6A5, AXDND1, CPTP, VPS18, PREP, ZNF789, CELSR3, ZNF814, FHL5, CYTIP, ZMAT5, SRRD,
OR8K5, UTP25, ARHGEF3, HTT, TRAF6, CIAPIN1, CRYGS, SERBP1, SURF1, POF1B, DHCR24, FLAD1, ZNF565, PRSS16, ASAH2, TAFA1, MICALL2, EXOSC5, SSX5, PWP2, GRK2, MRPL10, UTP18, PITPNM2, LRTM3,
GNPNAT1, ZDHHC2, LAGE3, PRR23B, SLC35C1, NOS1AP, PCDHB8, MATN4, THEMIS2, GALR3, LSM10, LRRC27, COPG1, SMG1P2, LRWD1, FBXL6, AMMECR1L, TOP3A, CDRT4, SSBP2, ATXN7L3, PTK2B, CSNK1A1L, NXNL2, ABCC1,
KLHL4, MAP7D1, ANKRD23, HSD17B7P2, NPR2, EIF4BP3, CDC123, CNOT9, GGCX, LRRC3, PGLYRP4, AZGP1, UGT3A1, CPSF7, CAMKK2, SFXN3, MAN1B1, LOC389705, PC, FOXRED1, RBM12, CNOT1, KREMEN1, DPH7, FLJ42393,
ZBTB45, GFPT1, RS1, FIZ1, C17orf100, NTF3, BYSL, HAAO, TSFM, EIF4EBP1, CNTN4, PCID2, PRKAB1, ITPA, ZNF593, LINC01233, BBC3, SIRPG, DAPK3, MAD2L1BP, ANKRD44, PKDCC, ATP1A4, NOL4, COL11A2,
KHK, BAK1, PANK4, MEF2C, SENP3, TRAPPC3, CS, PAEP, NDUFS7, NCK2, MTMR7, KLHL8, TNNI1, GMIP, EWSR1, TFIP11, ASCC2, RUVBL1, MASP2, TEX264, GAPDH, ITK, NSDHL, NDUFAF3, KCNK16,
TMEM63B, GPRC5C, RNF19A, OR5T2, IGSF8, GNRH2, CHTOP, CUX2, LYPD6B, ZNF318, PTOV1, RBM18, CCDC42, SPRED2, KLF6, CELA2A, KDM2A, TMEM200A, TMC3, UNC5C, KCND1, SMG1P5, SPAG11B, MRPS2, TUBB3,
PRR16, SLC26A1, KRTAP19-7, PFDN2, HAUS2, MVK, RNF25, RPAP1, FUBP1, GBGT1, CTPS1, ADD2, ENDOG, ADISSP, PRCC, TESK1, LINC00632, SLC28A3, GPR85, BORCS8-MEF2B, COG5, PLGLB2, RAMP2, CSRNP2, ELK1,
ASB8, ZNF225, SESN2, MCM3AP, SLC75A1, PRRT2, NAT9, IFT80, USP20, PITX1, PSMB2, ASXL1, ATP2B2, OR10G3, RFXAP, EXOSC4, SPSB3, AGO4, RPA4, MARCHF4, NDUFAF2, RELA, NAV2, TMTC1, TWNK,
CORO7, CALCA, RASGRP4, MYLIP, ZNF780A, SLC2A14, ZNF500, NCKIPSD, MBD3, OR8U3, PCIF1, LIPC, RPUSD3, SATB2, RPS6KL1, RASGEF1C, GSDMB, SLC25A53, SIX5, LINC00598, TMEM240, ANO7, NEURL4, KYNU, KLHL32,
MED27, MRPL12, FAHD1, MPP3, LINC01102, BTNL2, SERPINC1, GDAP2, ATP1A3, ADO, RRM2B, BLVRA, VPS11, AGRN, LRRC8E, MOK, SLC35G5, ABL2, JMJD4, INO80B, C8orf33, C20orf181, PCDHA9, EIF2B5, PXMP4,
LOC644794, HNF1A, MED31, ASB14, MPG, F8A1, SCAND1, RBM24, PTCD2, NTHL1, LOC728100, EIF2S2, CAPZA2, PPRC1, FEM1A, RPUSD1, LYPD4, DNAJC11, TAS2R45, PTPRK, LRFN1, STRADA, DDX49, PRR14, SLC22A25,
CYP2B7P

Low expression (399):
KDSR, RASSF4, PDE8B, NPTX2, SPECC1, UNC119B, PRKG1, PLEKHG1, CCR1, CYBB, MPDZ, MCC, KANSL1-AS1, CLGN, ITGB2, C1R, IFIT1, LGALS7B, BAMBI, HMOX1, KCTD8, LST1, HPS5, C3, HRH1,
SNX2, ENTREP1, RDX, C1QA, BCHE, CEBPD, RGS10, CAST, CD36, QKI, NHERF1, LPAR4, FYB1, SELENBP1, PTGR3, PHF19, NIPAL3, TMEM35B, SLC16A3, TPGS2, HLA-L, C1QB, GBP4, DOCK11, LY96,
WLS, ACTL7A, LRRC39, EGFEM1P, BUB1B, SMCO4, SUGT1P3, MAPKAPK3, ELF1, NTNG1, FOXL1, QPRT, ALDH6A1, CX3CR1, GARRE1, DEXI, IL15RA, DOCK8, TACC1, MNDA, PRMT2IP, CYTH4, VSIG4, NUDT7, MAGEL2,
GPATCH11, PDZRN4, CHDH, CAB39L, TP53TG1, HBG1, TEKT5, KAT2B, LAPTM5, GJB2, CEP55, TRIL, WWC2-AS2, CALB2, SYCE1L, COLEC12, IFI44L, IRF2, NEXN, PALLD, TYROBP, IL13RA1, SNTB1, KRR1, FCGR1A,
VASP, SPP1, CD300A, S100A8, LOC341378, TLR1, TRPS1, GREB1, SOX2-OT, APOL6, CENPU, CAMKMT, ANOS1, POC1B, AP3M2, PLXDC2, SYT17, HYOU1, CDH1, STXBP3, RUNX1, DDAH1, APOL2, PTTG2, SELENOK,
VAV3, IL17RA, RPL12, DNAAF11, ANKRD20A12P, CD19, IFI30, PLCB4, FAM117A, EEPD1, PLAC9, RAB31, ADGRG1, PYCARD, EEIG1, CDCA5, TSHZ1, IRAK1BP1, LPCAT2, AIF1, LRRC1, SAMD4A, ZC3HAV1, NME5, SUCNR1,
MT1M, ADD3, C16orf89, STXBP5L, CLEC2B, HAVCR2, C3orf70, ZNF227, FKBP14, LRP4, SLC15A3, LY86, OMG, NCAPG, NPL, NECAP2, SFMBT1, FOXN3-AS1, TGIF1, CTSC, METTL8, FCGR3A, DHRS3, BRINP2, HEATR5A,
MEST, FGFR3, C20orf202, PON2, CSF1R, FNDC3B, CDC14B, FAF2, LAT2, ADAP2, POLR2M, DNAJC12, NMI, PLA2G7, VAT1L, SLITRK6, GRID2, SPTY2D1, RBM43, PCDH20, RCN1, LCP1, SLC2A4RG, SCRG1, HEMGN,
NPAS3, CCNE1, PALS1, GPR34, MANEA, PBXIP1, TSPAN15, PPP1R3G, ADHFE1, INPP5D, SOX2, KLF12, STX16, TMT1A, CD68, BTN2A2, MAOB, SAMSN1, SPMAP2, C5, SLC60A2, BPGM, ANP32E, MAP3K1, TPD52L1,
SELENOP, HEPACAM, GRIN2C, PLXNC1, ANXA4, FRMD6, TMEM255A, SLC25A37, C1orf162, LINC02381, JAG1, TREM2, SLC18B1, PLP1, SKA3, EYA1, ZCCHC24, TMEM132E, ABRAXAS2, MAP3K5, VAV1, SAMD9, PTPRR, LITAF, TARS1,
PMP2, COL9A1, CPD, LRBA, MGST1, FGL2, DDIT4, SILC1, CCRL2, GYG1, TMTC2, KLHDC9, CALCOCO2, H1-9P, TNFSF10, C3AR1, CREM, FREM2, GPX8, IGDCC4, SV2C, HLA-DMB, ATP2B4, HAPLN1, SERPINF1,
PYGL, ADA, IRAG1, STAT6, CHD7, TJP2, DDIT3, IKZF2, SLC7A7, ADORA2B, RNASET2, GLYAT, RDH10, FILIP1L, MT1E, PTTG1, C19orf38, MIR7-3HG, ROPN1B, FZD8, TPK1, RNASE6, LINC00479, ATG10, SUMO3,
HEXB, SSPN, PLA2G1B, PLA2G2A, ZNRF2P1, QTRT2, OR52L1, FGD5, COL8A2, OAZ3, KLF15, ANGPT2, CARD9, C16orf95, PPIC, TMEM170A, LOC100131294, TMEM263, FCMR, NLRX1, SALL1, SCPEP1, HCST, ACOT13, LOC100272217,
PMP22, H3-5, SH3BP4, BIRC3, TNFRSF11B, CCNJL, DNASE1L3, ACSS1, TMEM238, ZNF484, DNMT3A, MLEC, LOC728673, PAQR8, LAMP5, CLCN5, UFSP2, FGGY, NHS, PTPRG, KCNE5, PLSCR4, SOX9-AS1, TAPT1-AS1, ZMAT3,
EHD4, DHRS2, ERCC5, SOX1, CCDC25, CD53, ERMP1, IKZF1, CTDSP1, MAP3K20, WHAMMP3, H19, ZFP36L1, LGALS3, RGMA, CLDN10, SVIP, SLC6A1, CKS1BP6, ZFP36L2, CHD2, PLD1, ABHD4, IMMP1L, GXYLT1,
AHSP, SHD, B2M, CDC14A, CCN1, NCK1, OGFRL1, SLC25A10, SFRP2, S100A9, HLA-DPA1, FBXO3, BHLHE41, IGSF11, ITGB5, H2AJ, LOC254028, NFE2L2, PTTG3P, TMED5, TMC6, NBPF8, CRABP2, FPR1
